Gene list: CCDC22
Species: Homo sapiens
Database: Harmonizome dataset Pathway Commons Protein-Protein Interactions
Description: coiled-coil domain containing 22. This gene encodes a protein containing a coiled-coil domain. The encoded protein functions in the regulation of NF-kB (nuclear factor kappa-light-chain-enhancer of activated B cells) by interacting with COMMD (copper metabolism Murr1 domain-containing) proteins. The mouse orthologous protein has been shown to bind copines, which are calcium-dependent, membrane-binding proteins that may function in calcium signaling. This human gene has been identified as a novel candidate gene for syndromic X-linked intellectual disability. [provided by RefSeq, Aug 2013] (NCBI Entrez Gene Database, 28952)
Link: http://www.ncbi.nlm.nih.gov/gene/28952
Set type: interacting protein
Association: protein-protein associations from low-throughput or high-throughput protein-protein interaction data
Measurement: association by data aggregation

Genes (244):
ACACA ACSL4 ACSS2 ACTA2 ACTB ACTG1 ACTN1 AGR2 AIMP1 ALYREF ANPEP ANXA11 ANXA2 ANXA7 AP1B1 AP3S1 ARCN1 ARF1 ARFGEF2 ARHGAP1 ARHGDIB ARRB1 ASAH1 ATP6V1B2 ATP6V1H
BABAM2 BAG6 BLOC1S6 BPNT1 BTRC BZW1 BZW2 C11orf58 CAND1 CAPG CAPZA1 CAPZA2 CAPZB CASP3 CBS CD9 CES2 CFL1 CLTA CLTC CLTCL1 COASY COG1 COG4 COG6
COMMD1 COMMD10 COMMD6 COMMD9 COPA COPB1 COPB2 COPG1 COPG2 COPS2 COPS3 COPS4 COPS5 COPS6 COPS7A COPS7B COPS8 COPZ1 CPNE1 CPNE4 CSE1L CUL1 CUL2 CUL3 CUL4A
CYFIP1 DCTN2 DNAAF5 DNM2 DRG1 DSTN DTYMK DYNC1H1 ECPAS EFHD2 EHD1 ELMO1 ENO1 EPB41L2 ESYT1 EXOC4 EZR FANCD2 FANCI FASN FIG4 FLNA FLNB FLNC FNTB
FUBP1 G6PD GAPDH GDI1 GLMN GNE GPA33 GPN1 HMGB1 HUWE1 ILF3 IPO4 IPO5 IQGAP1 IQGAP2 IQGAP3 KIF5B KLC4 KNTC1 KPNB1 LAP3 LASP1 LDHA LGALS4 LTN1
MAP7 MAPK3 MAPK8 MINPP1 MROH1 MSN MVB12A MX1 MYH11 MYH14 MYH9 MYL12B MYL6 MYL6B MYO1B MYO1C MYO1E MYO1F MYO6 NADSYN1 NAP1L1 NCKAP1 NEDD4 NPM1 NTPCR
OLA1 OSBP OXSR1 PAICS PCBP1 PCNA PDCD6 PDIA3 PDXK PFKFB2 PFKL PFKM PFKP PHGDH PIP4K2C PKM PLA2G4A PLCD3 PLEK2 PLIN3 PLS1 PPIA PPIB PPP2R1A PRDX1
PRKCA PRKDC PRPS2 PTER PYGB RAB10 RAB11A RAB11B RAB5B RAB5C RAB7A RAC1 RAC2 RACK1 RAN RCC2 RSU1 SCP2 SEC23A SEPTIN2 SEPTIN7 SEPTIN9 SERBP1 SERPINB1 SERPINB6
SET SGTA SKP1 SMG1 SNX2 SPTAN1 SPTBN1 SRP14 SRP68 SRP72 ST13P4 STARD10 STAT1 STAT3 STRN3 SUPT16H TAGLN2 TALDO1 TKFC TLN1 TMPO TNPO1 TP53I3 TPM3 TPT1
TRIM28 TTC39B UBA1 UBC UBD UBE2O UBQLN1 UBXN1 UNC45A VAC14 VPS35 VSNL1 WASHC2C WDR11 XPO1 XPO5 XPO7 XPOT ZW10
